# Suprabasal cell, Eye

Organism: Mus musculus
Source: CellMarker 2.0
Tissue: Eye
Condition: normal

Marker genes (3):
- Dsg1a (desmoglein 1 alpha): experiment (PMID 33984282)
- Cld4: experiment (PMID 33984282)
- Cdkn1a (cyclin dependent kinase inhibitor 1A): experiment (PMID 33984282)

Papers: Discrete limbal epithelial stem cell populations mediate corneal homeostasis and wound healing. Cell stem cell 2021 (PMID 33984282)
